# dilated cardiomyopathy 3C

Organism: Danio rerio
Source: Alliance of Genome Resources disease annotations
Evidence codes: IEA electronic annotation

A dilated cardiomyopathy that is characterized by severe arrhythmogenic dilated cardiomyopathy (DCM) with onset as young as the teen years but usually in the third to fifth decades of life and that has material basis in mutation in the gene encoding emerin (EMD) on chromosome Xq28.

Associated genes (1):
- emd (emerin): implicated via orthology, IEA based on EMD (Hsa)

Identifier: DOID:0051073
Synonyms: CMD3C
Parent terms: is a X-linked monogenic disease; is a dilated cardiomyopathy
